GO term: regulation of type I interferon-mediated signaling pathway
Species: Canis lupus familiaris
Database: Gene Ontology annotations
Description: Any process that modulates the rate, frequency or extent of a type I interferon-mediated signaling pathway.
Identifier: GO:0060338
Synonyms: regulation of type I interferon-mediated signalling pathway
Parent terms: is a regulation of cytokine-mediated signaling pathway; is a regulation of innate immune response
Regulates: regulates type I interferon-mediated signaling pathway
Child terms with annotated genes: negative regulation of type I interferon-mediated signaling pathway (11); positive regulation of type I interferon-mediated signaling pathway (10)
Aspect: biological process
Evidence codes: IBA biological aspect of ancestor

Genes annotated directly (1):
- CDC37 (cell division cycle 37, HSP90 cochaperone): involved in, IBA

Further genes annotated to more specific terms (20):
CACTIN, CNOT7, DCST1, FADD, IKBKE, ISG15, MAVS, METTL3, NLRC5, OAS1, OAS3, SAMHD1, STAT2, TRIM41, TRIM56, TRIM6, TTLL12, UBE2K, WNT5A, ZBP1
